# positive regulation of RNA splicing

Organism: Mus musculus
Source: miEAA, miRPathDB GO Biological process mature

microRNAs (1):
mmu-miR-33-5p
